Relations of Homo sapiens APBB1 in curated interaction databases, through Pathway Commons

APBB1 interacts with A2M (IntAct) [PMID 24284412]; ABI1 (BioGRID/HPRD) [PMID 16055720]; ABL1 (HPRD) [PMID 11279131]; ACTB (HPRD) [PMID 16049941]; ACY1 (IntAct) [PMID 24284412]; ADAMTS14 (IntAct) [PMID 24284412]; ADSS2 (IntAct) [PMID 24284412]; ANAPC10 (HPRD) [PMID 16055720]; ANKRD26 (IntAct) [PMID 24284412]; ANXA1 (IntAct/BioGRID) [PMID 21900206]; APBA1 (BIND) [PMID 11115513]; APBB2 (IntAct/BioGRID) [PMID 26186194, 28514442, 33961781]; APH1A (HPRD) [PMID 14572442]; APLP1 (IntAct/BioGRID/HPRD) [PMID 8894693, 10081969, 28514442, 33961781]; APLP2 (IntAct/BioGRID/HPRD) [PMID 8855266, 8894693, 9461550, 10081969, 28514442, 33961781]; APMAP (IntAct) [PMID 24284412]; APP (IntAct/BioGRID/HPRD) [PMID 8855266, 8887653, 9045663, 9461550, 9837937, 10081969 and 21 more]; ARF6 (IntAct/BioGRID) [PMID 24056087, 34079125, 35844135]; ARID1A (HPRD) [PMID 16055720]; ARL13B (BioGRID) [PMID 35844135]; ATE1 (BioGRID) [PMID 33961781]; ATP1A2 (IntAct) [PMID 24284412]; ATP1B2 (IntAct) [PMID 24284412]; ATP2A1 (BioGRID) [PMID 34079125]; ATP2A2 (IntAct) [PMID 24284412].
APBB1 interacts with ATP2B1 (IntAct) [PMID 24284412]; ATP2B4 (IntAct) [PMID 24284412]; ATP4A (IntAct) [PMID 24284412]; ATP6AP1 (IntAct) [PMID 24284412]; ATXN1 (IntAct/BioGRID/HPRD) [PMID 16713569]; ATXN1L (BioGRID) [PMID 16713569]; B3GAT1 (BioGRID) [PMID 34079125]; BLM (BioGRID) [PMID 23572515]; CALCOCO1 (IntAct) [PMID 24284412]; CAPN1 (IntAct) [PMID 24284412]; CARNS1 (IntAct) [PMID 24284412]; CAV1 (BioGRID) [PMID 34079125]; CCDC7 (IntAct) [PMID 24284412]; CCDC88A (IntAct) [PMID 24284412]; CCDC88C (IntAct) [PMID 24284412]; CCDC97 (BioGRID) [PMID 16055720]; CCT2 (HPRD) [PMID 16055720]; CCT4 (HPRD) [PMID 16055720]; CCT7 (HPRD) [PMID 16055720]; CDH13 (IntAct) [PMID 24284412]; CEP104 (IntAct/BioGRID) [PMID 26638075]; CEP164 (HPRD) [PMID 16055720]; CEP44 (IntAct/BioGRID) [PMID 26638075]; CFTR (IntAct) [PMID 36012204]; CHERP (BioGRID) [PMID 16055720].
APBB1 interacts with CKAP4 (BioGRID) [PMID 34079125]; CLEC16A (BioGRID) [PMID 36538041]; CLSTN1 (IntAct/HPRD) [PMID 15037614, 17332754]; CNGB3 (IntAct) [PMID 24284412]; COL6A3 (IntAct) [PMID 24284412]; COPS2 (IntAct) [PMID 24284412]; CPSF6 (BIND/BioGRID) [PMID 16055720]; CPSF7 (BioGRID) [PMID 16055720]; CRYAB (HPRD) [PMID 16049941]; CTBP1 (IntAct) [PMID 24284412]; CUL4B (IntAct/BioGRID) [PMID 21145461]; CWF19L2 (IntAct) [PMID 24284412]; CXADR (BioGRID) [PMID 34079125]; CYFIP1 (BioGRID) [PMID 16055720]; CYFIP2 (BioGRID/HPRD) [PMID 16055720]; DCAKD (IntAct/BioGRID) [PMID 28514442, 33961781]; DDAH1 (IntAct) [PMID 24284412]; DDOST (BioGRID) [PMID 35271311]; DDX17 (BioGRID) [PMID 16055720]; DDX3X (BioGRID) [PMID 16055720]; DDX46 (BioGRID) [PMID 16055720]; DERL1 (BioGRID) [PMID 34079125]; DHX15 (BioGRID) [PMID 16055720]; DHX40 (IntAct) [PMID 24284412]; DHX8 (IntAct) [PMID 32814053].
APBB1 interacts with DHX9 (BioGRID) [PMID 16055720]; DIAPH1 (BioGRID) [PMID 16055720]; DIAPH2 (BioGRID) [PMID 16055720]; DNAJC1 (BioGRID) [PMID 33957083]; DNM1 (HPRD) [PMID 16049941]; DSC1 (IntAct) [PMID 24284412]; EBAG9 (BioGRID) [PMID 34079125]; EGFR (IntAct/BioGRID) [PMID 16273093]; EGLN3 (BioGRID) [PMID 26972000]; EIF3D (IntAct) [PMID 24284412]; ELMO1 (BioGRID) [PMID 29615491]; EMD (BioGRID) [PMID 34079125]; ENAH (BioGRID/HPRD) [PMID 9407065, 16055720, 17686488]; EPS15L1 (IntAct) [PMID 24284412]; ERBB2 (IntAct/BioGRID) [PMID 16273093]; EVL (BioGRID) [PMID 10945997, 16055720]; EZR (BioGRID) [PMID 34079125]; F13A1 (IntAct) [PMID 24284412]; F9 (BioGRID) [PMID 33961781]; FAM13C (IntAct) [PMID 24284412]; FAM20C (IntAct) [PMID 24284412]; FANCI (IntAct) [PMID 24284412]; FASLG (HPRD) [PMID 11741599]; FBH1 (IntAct) [PMID 32814053]; FGFR2 (IntAct/BioGRID) [PMID 35384245].
APBB1 interacts with FGFR4 (IntAct/BioGRID) [PMID 35384245]; FH (IntAct) [PMID 24284412]; FKBP8 (BioGRID) [PMID 32877691]; FSCN2 (IntAct) [PMID 24284412]; GALC (IntAct) [PMID 24284412]; GAS7 (HPRD) [PMID 16055720]; GDF9 (BioGRID) [PMID 33961781]; GFAP (HPRD) [PMID 16049941]; GJA1 (BioGRID) [PMID 34079125]; GJD3 (BioGRID) [PMID 34079125]; GNAI1 (IntAct) [PMID 24284412]; GOT2 (IntAct) [PMID 24284412]; GPM6A (IntAct) [PMID 24284412]; GRHPR (IntAct) [PMID 24284412]; GSK3B (IntAct) [PMID 24284412]; GSS (BioGRID) [PMID 26276215]; H2AX (IntAct/DIP) [PMID 19234442]; HDAC1 (BioGRID) [PMID 19343227]; HEATR5B (IntAct) [PMID 24284412]; HERC2 (IntAct/BioGRID) [PMID 28514442, 33961781]; HMGXB3 (IntAct) [PMID 24284412]; HNRNPH1 (BioGRID) [PMID 16055720]; HNRNPK (BioGRID) [PMID 16055720]; HRAS (IntAct) [PMID 30194290]; HSP90AA1 (HPRD) [PMID 16049941].
APBB1 interacts with HSPA1A (IntAct) [PMID 24284412]; HSPA1B (IntAct) [PMID 24284412]; HSPA4 (IntAct) [PMID 24284412]; HSPA4L (IntAct) [PMID 24284412]; HSPA5 (IntAct) [PMID 24284412]; HSPA8 (HPRD) [PMID 16049941]; HSPH1 (IntAct) [PMID 24284412]; HTATSF1 (BioGRID) [PMID 16055720]; IDH3B (IntAct) [PMID 24284412]; IFITM1 (BioGRID) [PMID 34709727]; IFITM3 (BioGRID/HPRD) [PMID 16055720, 34709727]; IGF1R (BioGRID) [PMID 27836546]; IL18RAP (IntAct) [PMID 24284412]; ILF2 (IntAct) [PMID 24284412]; INO80 (IntAct) [PMID 24284412]; ITCH (HPRD) [PMID 16055720]; ITPKC (IntAct) [PMID 24284412]; JAG1 (BioGRID) [PMID 26276215]; KALRN (IntAct) [PMID 24284412]; KAT2A (IntAct) [PMID 24284412]; KAT5 (IntAct/BioGRID/HPRD) [PMID 11441186, 14699153, 15044485, 15331662, 16223726, 17368826 and 3 more]; KHDRBS1 (BioGRID) [PMID 16055720]; KHSRP (BioGRID) [PMID 16055720]; KIF20B (IntAct) [PMID 24284412]; KRAS (IntAct/BioGRID) [PMID 30194290, 34079125].
APBB1 interacts with L1CAM (IntAct) [PMID 24284412]; LAMB1 (IntAct) [PMID 24284412]; LAMP2 (BioGRID) [PMID 34079125]; LAMP3 (BioGRID) [PMID 34079125]; LAMTOR1 (BioGRID) [PMID 34079125]; LANCL1 (IntAct) [PMID 24284412]; LANCL2 (IntAct) [PMID 24284412]; LMO2 (IntAct/BioGRID) [PMID 28514442]; LONRF3 (IntAct) [PMID 24284412]; LRP1 (IntAct/BioGRID/HPRD) [PMID 9837937, 21968187, 24284412]; LRP2 (HPRD) [PMID 9837937]; LRP8 (BioGRID) [PMID 17428983]; LRRC25 (BioGRID) [PMID 33961781]; LRRC59 (BioGRID) [PMID 34079125]; LSM1 (IntAct) [PMID 32814053]; MAOA (IntAct) [PMID 24284412]; MAP1A (IntAct) [PMID 24284412]; MAP3K5 (HPRD) [PMID 16049941]; MAPK8 (IntAct/DIP) [PMID 19234442]; MAPT (IntAct) [PMID 24284412]; MBLAC2 (IntAct) [PMID 24284412]; MBP (HPRD) [PMID 16049941]; MEI1 (IntAct) [PMID 24284412]; MGRN1 (BioGRID) [PMID 25342469]; MME (BIND) [PMID 15778722].
APBB1 interacts with MYCBP2 (IntAct) [PMID 24284412]; MYH9 (IntAct) [PMID 24284412]; NAA40 (BioGRID) [PMID 33916271]; NCAM2 (IntAct) [PMID 24284412]; NCKAP1 (HPRD) [PMID 16055720]; NCKAP5 (IntAct) [PMID 24284412]; NCSTN (HPRD) [PMID 14572442]; NDRG1 (IntAct) [PMID 24284412]; NEDD4 (HPRD) [PMID 16055720]; NEDD4L (BioGRID) [PMID 19381069]; NEFL (HPRD) [PMID 16049941]; NEURL1 (BioGRID) [PMID 26276215]; NEURL4 (IntAct/BioGRID) [PMID 28514442, 29426014, 33961781]; NONO (BioGRID) [PMID 16055720]; NOTCH1 (BioGRID) [PMID 17368826]; NR3C1 (BioGRID) [PMID 31182584]; NRAS (IntAct/BioGRID) [PMID 30194290, 30639242]; NSF (HPRD) [PMID 16049941]; NUMA1 (IntAct) [PMID 24284412]; OCLN (BioGRID) [PMID 34079125]; OFD1 (IntAct) [PMID 24284412]; OST4 (BioGRID) [PMID 35271311]; PABPC1 (BioGRID) [PMID 16055720]; PAK4 (IntAct) [PMID 24284412]; PCDH9 (IntAct) [PMID 24284412].
APBB1 interacts with PCGF6 (BioGRID) [PMID 26186194]; PGAM1 (HPRD) [PMID 16049941]; PGM2L1 (IntAct) [PMID 24284412]; PIN1 (HPRD) [PMID 16055720]; PKN1 (IntAct) [PMID 24284412]; PLEKHA4 (BioGRID) [PMID 31091453]; PLEKHA5 (HPRD) [PMID 16055720]; PPFIBP1 (IntAct) [PMID 24284412]; PPIA (HPRD) [PMID 16049941]; PPP1CC (BioGRID) [PMID 23531501]; PPP1R21 (IntAct) [PMID 24284412]; PQBP1 (BioGRID/HPRD) [PMID 16055720]; PRKCH (IntAct) [PMID 24284412]; PRKN (BioGRID) [PMID 35256949]; PRNP (HPRD) [PMID 15146195]; PRPF40A (HPRD) [PMID 16055720]; PRSS21 (HPRD) [PMID 10945997, 16055720]; PSEN1 (HPRD) [PMID 14572442]; PSENEN (HPRD) [PMID 14572442]; PSMA5 (BioGRID) [PMID 34831298]; PTBP1 (BioGRID) [PMID 16055720]; PTGES3 (BioGRID) [PMID 33961781]; PTPN1 (BioGRID) [PMID 32877691]; PTPRF (IntAct) [PMID 24284412]; PYGB (IntAct) [PMID 24284412].
APBB1 interacts with PYGL (IntAct) [PMID 24284412]; QTRT1 (IntAct/BioGRID) [PMID 26186194, 28514442, 33961781]; RAB11A (BioGRID) [PMID 34079125]; RAB2A (BioGRID) [PMID 34079125]; RAB35 (BioGRID) [PMID 34079125]; RAB3B (BioGRID) [PMID 34079125]; RAB3C (IntAct) [PMID 24284412]; RAB4A (BioGRID) [PMID 34079125]; RAB5A (BioGRID) [PMID 34079125]; RAB5C (BioGRID) [PMID 34079125]; RAB7A (BioGRID) [PMID 34432599]; RAB9A (BioGRID) [PMID 34079125]; RANBP2 (IntAct) [PMID 24284412]; RAPGEF3 (HPRD) [PMID 16055720]; RBM17 (BioGRID) [PMID 16055720]; RCL1 (BioGRID) [PMID 33961781]; RHBDD1 (BioGRID) [PMID 31177093]; RHBDF2 (BioGRID) [PMID 31177093]; RHOB (BioGRID) [PMID 34079125]; RHOG (BioGRID) [PMID 31871319]; RHOT2 (BioGRID) [PMID 32877691]; RNF43 (BioGRID) [PMID 34702444]; RPL4 (BioGRID) [PMID 16055720]; RPN1 (IntAct/BioGRID) [PMID 24284412, 35271311]; RPN2 (BioGRID) [PMID 35271311].
APBB1 interacts with RTN4 (IntAct) [PMID 24284412]; RYR3 (IntAct) [PMID 24284412]; SAMD9L (IntAct) [PMID 24284412]; SAR1A (BioGRID) [PMID 35844135]; SAR1B (BioGRID) [PMID 35844135]; SART3 (BioGRID) [PMID 25342469]; SCAI (IntAct) [PMID 24284412]; SCAMP5 (IntAct) [PMID 24284412]; SCCPDH (IntAct) [PMID 24284412]; SEC61B (BioGRID) [PMID 34079125]; SEC62 (BioGRID) [PMID 34079125]; SEPTIN6 (IntAct) [PMID 32814053]; SET (BioGRID) [PMID 15592452]; SETX (IntAct/BioGRID) [PMID 28514442, 33961781]; SF1 (BioGRID) [PMID 16055720]; SF3A1 (BioGRID/HPRD) [PMID 16055720]; SF3A2 (BioGRID/HPRD) [PMID 16055720]; SF3A3 (BioGRID) [PMID 16055720]; SF3B1 (BioGRID/HPRD) [PMID 16055720]; SF3B2 (BioGRID) [PMID 16055720]; SF3B3 (BioGRID/HPRD) [PMID 16055720]; SF3B4 (BioGRID/HPRD) [PMID 16055720]; SFPQ (BioGRID) [PMID 16055720]; SIGMAR1 (IntAct) [PMID 32814053]; SLAMF7 (IntAct/BioGRID) [PMID 26186194, 28514442].
APBB1 interacts with SLC17A7 (IntAct) [PMID 24284412]; SLC1A2 (IntAct) [PMID 24284412]; SLC1A3 (IntAct) [PMID 24284412]; SLC25A12 (IntAct) [PMID 24284412]; SLC25A25 (IntAct) [PMID 24284412]; SLC25A3 (IntAct) [PMID 24284412]; SLC3A2 (IntAct) [PMID 24284412]; SLIT1 (IntAct) [PMID 24284412]; SMARCC1 (HPRD) [PMID 16055720]; SMARCC2 (HPRD) [PMID 16055720]; SMARCE1 (HPRD) [PMID 16055720]; SMC5 (IntAct) [PMID 24284412]; SMURF1 (HPRD) [PMID 16055720]; SNCA (BioGRID) [PMID 36634849]; SOX14 (IntAct) [PMID 32814053]; SPRTN (BioGRID) [PMID 33567341]; SPTAN1 (HPRD) [PMID 16049941]; SSPOP (IntAct) [PMID 24284412]; STT3B (BioGRID) [PMID 35271311]; STX4 (BioGRID) [PMID 34079125]; STX6 (BioGRID) [PMID 34079125]; STX7 (BioGRID) [PMID 34079125]; STXBP1 (HPRD) [PMID 16049941]; SUCLG2 (IntAct) [PMID 24284412]; SV2A (IntAct) [PMID 24284412].
APBB1 interacts with SYDE1 (IntAct/BioGRID) [PMID 28514442, 32203420, 33961781]; SYDE2 (IntAct/BioGRID) [PMID 32203420]; SYP (IntAct/BioGRID) [PMID 24284412, 28514442, 33961781]; TAMM41 (IntAct/BioGRID) [PMID 28514442]; TCF4 (IntAct) [PMID 24284412]; TENM1 (BioGRID) [PMID 25648896]; TFCP2 (BioGRID/HPRD) [PMID 9685356]; TFRC (BioGRID) [PMID 34709727]; THBS3 (IntAct/BioGRID) [PMID 26186194, 28514442, 33961781]; THRAP3 (BioGRID) [PMID 16055720]; TIPARP (BioGRID) [PMID 35439318]; TMEM17 (IntAct/BioGRID) [PMID 26638075]; TMEM216 (IntAct/BioGRID) [PMID 26638075]; TMT1A (BioGRID) [PMID 34079125]; TNFRSF17 (IntAct) [PMID 24284412]; TP63 (IntAct) [PMID 24284412]; TPM3 (IntAct) [PMID 24284412]; TRIM67 (BioGRID) [PMID 36215168]; TRIOBP (IntAct) [PMID 24284412]; TSHZ1 (BioGRID) [PMID 19343227]; TSHZ2 (BioGRID) [PMID 19343227]; TSHZ3 (BioGRID) [PMID 19343227]; TUBB (HPRD) [PMID 16049941]; U2AF2 (BioGRID) [PMID 16055720]; UCHL1 (HPRD) [PMID 16049941].
APBB1 interacts with UNG (HPRD) [PMID 16049941]; UQCRC2 (IntAct) [PMID 24284412]; USP31 (IntAct) [PMID 24284412]; UTP11 (IntAct) [PMID 24284412]; UTRN (IntAct) [PMID 24284412]; VASP (BioGRID/HPRD) [PMID 16055720, 34079125]; VPS33A (BioGRID) [PMID 29778605]; WAS (BioGRID/HPRD) [PMID 16055720]; WASF2 (BioGRID/HPRD) [PMID 16055720]; WASHC5 (IntAct) [PMID 24284412]; WASL (IntAct/BioGRID/HPRD) [PMID 16055720, 24284412]; WBP11 (BioGRID) [PMID 16055720]; WBP4 (HPRD) [PMID 16055720]; WDFY4 (IntAct) [PMID 24284412]; WIPF1 (BioGRID/HPRD) [PMID 16055720]; WIPF2 (BioGRID/HPRD) [PMID 16055720]; WNK1 (IntAct) [PMID 24284412]; WWOX (HPRD) [PMID 16055720]; XKR7 (IntAct) [PMID 24284412]; YBX1 (BioGRID) [PMID 16055720]; YLPM1 (BioGRID) [PMID 16055720]; YWHAG (IntAct/BioGRID) [PMID 16223726, 24284412]; YWHAH (IntAct/BioGRID) [PMID 36931259]; YWHAZ (HPRD) [PMID 16049941]; ZFPL1 (BioGRID) [PMID 34079125].
APBB1 interacts with ZFR (IntAct) [PMID 24284412]; ZMYM4 (IntAct) [PMID 24284412]; ZNF292 (IntAct) [PMID 24284412].
APBB1 is in a complex with APP (CORUM) [PMID 11441186, 15115822]; HDAC1 (CORUM) [PMID 19343227]; KAT5 (CORUM) [PMID 11441186]; LRP1 (CORUM) [PMID 15115822]; TSHZ3 (CORUM) [PMID 19343227].